# NONHSAG024295

Organism: Homo sapiens
Source: miEAA, NPInter mature

microRNAs (16):
- hsa-miR-100-5p
- hsa-miR-1197
- hsa-miR-125a-3p
- hsa-miR-125b-5p
- hsa-miR-186-3p
- hsa-miR-199a-5p
- hsa-miR-199b-5p
- hsa-miR-219a-5p
- hsa-miR-296-3p
- hsa-miR-3184-3p
- hsa-miR-328-3p
- hsa-miR-423-5p
- hsa-miR-431-5p
- hsa-miR-4319
- hsa-miR-485-3p
- hsa-miR-6884-5p
